Gene list: pharyngeal pumping (GO:0043050)
Species: Caenorhabditis elegans
Database: WormEnrichr library GO Biological Process AutoRIF Predicted zscore
Set type: genes predicted for the term from their co-expression with genes already linked to it

Genes (200):
aat-5, abts-3, aex-3, aexr-3, amt-3, arcp-1, arrd-17, atln-2, bug-1, C03H5.6, C26D10.6, cab-1, cah-6, cal-4, camt-1, ccb-1, cdka-1, ceh-18, cest-19, cfi-1, cha-1, ckr-2, clh-2, clip-1, cmk-1,
cpna-5, daf-5, dgk-1, dgk-3, dgk-5, DH11.5, dlk-1, dmsr-1, dmsr-8, dop-1, dop-2, dop-5, dyc-1, dyn-1, eat-4, egl-10, egl-19, egl-2, egl-21, egl-8, exp-2, F10E7.9, F19C6.3, F20D6.8, F21D12.3,
F28E10.1, F32B5.7, F54C9.7, F54G2.1, flp-1, flp-18, flp-9, fmil-1, frm-3, frm-8, frpr-9, gar-1, gar-2, gbb-1, gbb-2, gfrl-1, glb-24, glb-25, glc-3, gpa-3, gpa-7, gpcp-1, H01G02.3, H10E21.5, hda-4,
hif-1, ida-1, ilcr-1, inx-1, jip-1, jnk-1, jph-1, K05F1.6, K09E9.4, kcc-2, kcnl-1, kcnl-2, kin-1, kin-2, kin-29, klp-4, kvs-3, lec-3, lev-10, lgc-39, lgc-50, lgc-56, lim-9, lin-14, M03C11.1,
madd-4, marc-5, mec-1, mfsd-6, mgl-2, mgl-3, mpz-1, nca-2, ncs-2, ncx-4, nep-11, nep-21, nep-26, nhr-1, nlp-13, nlp-14, nlp-18, nlp-8, npr-2, npr-3, nrsn-1, nrx-1, nssp-70, olrn-1, pde-1,
pde-3, pde-4, pdf-1, pdfr-1, pef-1, pghm-1, pitp-1, plc-1, pll-1, prhg-1, ptl-1, qui-1, rab-3, rbf-1, rgs-6, rhgf-1, rimb-1, rpy-1, saeg-1, sbt-1, seb-3, shl-1, sipa-1, slo-1, slo-2,
snt-3, snt-4, sol-1, srsy-2, sue-1, sul-2, syd-1, T07F12.4, T12A7.2, T13H5.1, T28D6.4, T28D6.5, tag-180, tax-6, tbc-16, tmc-1, tom-1, tpa-1, trk-1, trp-1, trp-2, twk-17, twk-2, tyra-3, unc-1,
unc-10, unc-103, unc-104, unc-13, unc-14, unc-18, unc-2, unc-36, unc-41, unc-43, unc-49, unc-58, unc-64, unc-7, unc-73, unc-77, unc-79, unc-80, unc-9, VM106R.1, W05H12.1, xbx-5, Y54G2A.26, ZC581.9, ZK265.7
